maprotiline CTD 00006245
Homo sapiens, Enrichr library DSigDB

Set type: genes related to a drug: targets, kinase assay hits, perturbation signatures and literature links
Resource: http://tanlab.ucdenver.edu/DSigDB/DSigDBv1.0/

Genes (21):
AR, ATXN2, BECN1, CHRM1, CHRM4, CHRM5, CYP1A2, CYP2C9, CYP2D6, CYP3A4, DRD1, DRD3, KCNH2, MAPT, MTOR, NSD2, PPARG, SLC22A2, TDP1, TP53, TSHR
